hemocyte migration
Drosophila melanogaster, Gene Ontology annotations

The directed movement of a hemocyte within the embryo. Hemocytes are blood cells associated with a hemocoel (the cavity containing most of the major organs of the arthropod body) which are involved in defense and clotting of hemolymph, but not involved in transport of oxygen. In Drosophila, embryonic hemocytes originate from the head mesoderm as a cluster of cells. The cluster splits into two and one group of cells crosses the amnioserosa. Both populations then spread toward the middle of the embryo and then disperse evenly throughout the embryo.

Identifier: GO:0035099
Synonyms: arthropod blood cell migration; hemocyte cell migration
Parent terms: is a cell migration; part of embryonic hemopoiesis
Aspect: biological process
Evidence codes: IBA biological aspect of ancestor; IEA electronic annotation; IEP expression pattern; IGI genetic interaction; IMP mutant phenotype

Genes annotated directly (22):
- Cdc42 (Cell division cycle 42): involved in, IMP PMID:15699212; IEA
- chb (chromosome bows): involved in, IMP PMID:20457764
- if (inflated): involved in, IMP PMID:20495554
- Mtl (Mig-2-like): involved in, IMP PMID:15699212; IEA
- mys (myospheroid): involved in, IGI with Rap1 PMID:16818452; IGI with PDZ-GEF PMID:16818452
- PDZ-GEF (PDZ domain-containing guanine nucleotide exchange factor): involved in, IMP PMID:16818452; IMP PMID:20495554
- Pi3K92E (Phosphatidylinositol 3-kinase 92E): involved in, IMP (part of response to wounding) PMID:16651377
- Pvf1 (PDGF- and VEGF-related factor 1): involved in, IEP PMID:11955438; IGI with Pvf2, Pvf3 PMID:11955438
- Pvf2 (PDGF- and VEGF-related factor 2): involved in, IEP PMID:11955438; IGI with Pvf1, Pvf3 PMID:11955438; IGI with Pvf3 PMID:16651377; IGI with Pvf3 PMID:23737520; 1 more
- Pvf3 (PDGF- and VEGF-related factor 3): involved in, IEP PMID:11955438; IGI with Pvf1, Pvf2 PMID:11955438; IGI with Pvf2 PMID:16651377; IGI with Pvf2 PMID:23737520; 1 more
- Pvr (PDGF- and VEGF-receptor related): involved in, IMP PMID:11955438; IMP PMID:15708571; IMP PMID:16651377; IMP PMID:20708591
- Rac1 (Rac1): involved in, IGI with Rac2 PMID:15561773; IMP PMID:15561773; IMP PMID:15699212; IMP PMID:15708571; 2 more
- Rac2 (Rac2): involved in, IGI with Rac1 PMID:15561773; IMP PMID:15699212; IEA
- Rap1 (Rap1 GTPase): involved in, IMP PMID:16818452; IMP PMID:20495554
- Ras85D (Ras oncogene at 85D): involved in, IMP PMID:11955438
- Rho1 (Rho1): involved in, IMP PMID:15699212; IEA
- RhoBTB (Rho-related BTB domain containing): involved in, IEA
- RhoL (Rho-like): involved in, IMP PMID:20495554; IEA
- RhoU (RhoU): involved in, IEA
- shg (shotgun): involved in, IGI with RhoL PMID:20495554
- sn (singed): involved in, IMP PMID:19592575
- spas (spastin): involved in, IMP PMID:20457764
